GO term: DNA 5-methylcytosine dioxygenase activity
Species: Danio rerio
Database: Gene Ontology annotations
Description: Catalysis of the reaction: 5-methylcytosine (5mC) in DNA + 2-oxoglutarate + O2 = 5-hydroxymethylcytosine (5hmC) in DNA + succinate + CO2. This reaction is the first step in the removal of cytosine methylated on position 5 in double-stranded DNA. This activity can iteratively oxidize 5hmC to 5-formylcytosine (5fC) and to 5-carboxylcytosine (5caC).
Identifier: GO:0070579
Parent terms: is a 2-oxoglutarate-dependent dioxygenase activity; is a catalytic activity, acting on DNA
Aspect: molecular function
Evidence codes: IBA biological aspect of ancestor; IEA electronic annotation; IGI genetic interaction; IMP mutant phenotype; TAS traceable author statement

Genes annotated directly (3):
- tet1 (tet methylcytosine dioxygenase 1): enables, IEA
- tet2 (tet methylcytosine dioxygenase 2): enables, IGI with tet3 (part of regulation of gene expression; has input nppa) PMID:28926578; IGI with tet3 PMID:28926578; IMP (part of regulation of gene expression; has input nppa) PMID:28926578; IMP PMID:28926578; 2 more
- tet3 (tet methylcytosine dioxygenase 3): enables, IGI with tet2 PMID:28926578; IGI with tet2 (part of regulation of gene expression; has input nppa) PMID:28926578; IMP PMID:28926578; IMP (part of regulation of gene expression; has input nppa) PMID:28926578; 3 more
